Organism: Homo sapiens
Source: Enrichr library Elsevier Pathway Collection
Set type: genes taking part in a curated pathway
Resource: http://www.transgene.ru/disease-pathways/

Genes (9):
ADRA1A, ADRA1B, ADRA1D, ADRA2A, ADRA2B, ADRA2C, ADRB1, ADRB2, ADRB3

Gene set: Adrenoceptors Physiological Effects
